GO term: positive regulation of keratinocyte apoptotic process
Species: Macaca mulatta
Database: Gene Ontology annotations
Description: Any process that activates or increases the frequency, rate or extent of keratinocyte apoptotic process.
Identifier: GO:1902174
Synonyms: up regulation of keratinocyte apoptotic process; up-regulation of keratinocyte apoptotic process; upregulation of keratinocyte apoptotic process
Parent terms: is a regulation of keratinocyte apoptotic process; is a positive regulation of epithelial cell apoptotic process
Regulates: positively regulates keratinocyte apoptotic process
Aspect: biological process
Evidence codes: IEA electronic annotation

Genes annotated directly (3):
- PIAS4 (protein inhibitor of activated STAT 4): involved in, IEA
- GSN (gelsolin): involved in, IEA
- SFRP4 (secreted frizzled related protein 4): involved in, IEA
